# lung cancer (part 1 of 3)

Organism: Mus musculus
Source: Rat Genome Database disease ontology annotations
Further genes annotated only to more specific terms: 1060
Evidence codes: HEP high-throughput expression pattern; IAGP association of genotype and phenotype; IDA direct assay; IEP expression pattern; IGI genetic interaction; IMP mutant phenotype; ISO sequence orthology

A respiratory system cancer that is located in the lung.

Genes annotated directly (515):
- Abca1: ISO from ClinVar PMID:15935359
- Abca4: ISO from ClinVar PMID:28492532
- Abcb6: ISO from ClinVar PMID:25741868
- Abcc1: ISO from ClinVar | treatment, IDA PMID:35289739
- Abcc2: ISO from ClinVar PMID:25741868
- Abcc6: ISO from ClinVar PMID:12384774; ISO from ClinVar PMID:16086317
- Abcd4: ISO from ClinVar PMID:25741868
- Acat1: ISO from ClinVar PMID:28492532
- Ace: ISO from ClinVar | susceptibility, ISO PMID:20303010
- Aco1: ISO from ClinVar PMID:25741868
- Acot9: ISO from ClinVar PMID:25741868
- Acsl3: ISO from ClinVar; ISO PMID:23936004
- Actg1: ISO from ClinVar PMID:24033266
- Actn4 (actinin alpha 4): ISO from ClinVar PMID:25741868
- Acvrl1: ISO from ClinVar PMID:25741868
- Adamts10: ISO from ClinVar PMID:25741868
- Adamts9: ISO from ClinVar PMID:28492532
- Adamtsl4: ISO from ClinVar PMID:32123317
- Adk: ISO from ClinVar PMID:28492532
- Aebp1: ISO from ClinVar PMID:25741868
- Agrn: ISO from ClinVar PMID:25741868
- Ak2 (adenylate kinase 2): ISO from ClinVar PMID:28492532
- Akap9: ISO from ClinVar PMID:28492532
- Akt1: ISO from ClinVar PMID:25741868
- Alk: ISO from ClinVar PMID:22277784
- Alpk3: ISO from ClinVar PMID:24033266
- Alx4 (aristaless-like homeobox 4): ISO from ClinVar; ISO PMID:24037716
- Ank: ISO from ClinVar PMID:25741868
- Ankzf1: ISO from ClinVar PMID:28492532
- Ap4m1: ISO from ClinVar PMID:25741868
- Atm: ISO from ClinVar PMID:11606401
- Atp13a2: ISO from ClinVar PMID:18414213
- Atp7a: ISO from ClinVar PMID:25741868
- Atr: ISO from ClinVar | treatment, ISO PMID:25010037
- Axin1: disease progression, ISO PMID:21496867; ISO PMID:23192643 | treatment, ISO PMID:23915259; ISO PMID:32051824
- Axin2: ISO from ClinVar | susceptibility, ISO PMID:25091576; ISO PMID:28378643
- Bbs9: ISO from ClinVar PMID:25741868
- Bmp2: ISO from ClinVar PMID:21515830
- Braf: ISO from OMIM; ISO from ClinVar PMID:11313766; ISO from ClinVar PMID:15035987; 1 more
- Brca1: ISO from ClinVar PMID:10486320
- Brca2: ISO from ClinVar PMID:10551859
- Brd2: ISO from ClinVar PMID:28492532
- C1qc: ISO from ClinVar PMID:25741868
- C2cd3: ISO from ClinVar PMID:25741868
- C3 (complement component 3): ISO from ClinVar PMID:25741868
- C6: ISO from ClinVar PMID:16199547
- Ca12: ISO PMID:22439015
- Cacna1c: ISO from ClinVar PMID:25741868
- Cacna1s: ISO from ClinVar PMID:25741868
- Calr: ISO from ClinVar; ISO PMID:22083347; ISO PMID:24111870 | treatment, IDA PMID:32161598; ISO PMID:12215887; ISO PMID:26314964
- Card11: ISO from ClinVar PMID:25741868
- Card9: ISO from ClinVar PMID:25741868
- Cars2: ISO from ClinVar PMID:25741868
- Casp8: ISO from OMIM; ISO from ClinVar PMID:17450141; ISO from ClinVar PMID:25741868
- Cc2d2a: ISO from ClinVar PMID:25741868
- Ccdc116: ISO PMID:29193083
- Ccdc78: ISO from ClinVar PMID:28492532
- Ccl22: disease progression, ISO PMID:16453150
- Ccng1: treatment, ISO PMID:25472877
- Cd164: ISO from ClinVar | exacerbates, ISO PMID:28903328
- Cd8a: ISO from ClinVar PMID:25741868
- Cdan1 (codanin 1): ISO from ClinVar PMID:25741868
- Cdc14a (CDC14 cell division cycle 14A): ISO from ClinVar PMID:24033266
- Cdc73: exacerbates, ISO PMID:29221126
- Cdh1: ISO from ClinVar PMID:17576681
- Cdh23: ISO from ClinVar PMID:24033266
- Cdk20: ISO from ClinVar PMID:25741868
- Cdkn1b (cyclin dependent kinase inhibitor 1B): disease progression, ISO PMID:20512841
- Cdkn1c: ISO PMID:20512841 | disease progression, ISO PMID:20512841
- Celsr2: ISO from ClinVar PMID:28492532
- Cenpf: ISO from ClinVar PMID:25741868
- Cep104: ISO from ClinVar PMID:25741868
- Cep63: ISO from ClinVar PMID:18414213
- Cfap418: ISO from ClinVar PMID:28492532
- Cfh: ISO from ClinVar PMID:25741868
- Cftr: susceptibility, ISO PMID:20116881
- Chd1l: ISO from ClinVar PMID:28492532
- Chd4: ISO from ClinVar; ISO PMID:25407497 | ameliorates, ISO PMID:30031117
- Chd7 (chromodomain helicase DNA binding protein 7): ISO from ClinVar PMID:25741868
- Chek2: ISO from ClinVar; ISO from ClinVar PMID:16883537
- Chrna3: ISO from OMIM; ISO from ClinVar PMID:18385676; ISO PMID:23023782; 1 more | onset, ISO PMID:29416783 | susceptibility, ISO PMID:19491260; ISO PMID:22441734; ISO PMID:23056235; 1 more
- Chrna5: ISO from ClinVar PMID:18618000; ISO PMID:29193083 | susceptibility, ISO from OMIM; ISO PMID:20587604; ISO PMID:21448929; 2 more
- Chrna7: disease progression, ISO PMID:25407004
- Chrnb4: susceptibility, ISO PMID:20587604; ISO PMID:29416783
- Clcn2: ISO from ClinVar PMID:25741868
- Clcn5: ISO from ClinVar PMID:25741868
- Clcnka: ISO from ClinVar PMID:25741868
- Clcnkb: ISO from ClinVar PMID:25741868
- Clptm1l: IGI PMID:24366883; ISO from ClinVar | disease progression, ISO PMID:27062701 | sexual dimorphism, ISO PMID:21771723 | susceptibility, ISO PMID:21622582; ISO PMID:25422207; ISO PMID:25526467; 1 more
- Cntnap2: ISO from ClinVar PMID:18414213
- Cog6: ISO from ClinVar PMID:28492532
- Col13a1: ISO from ClinVar PMID:25741868
- Col1a1: ISO from ClinVar PMID:11317364
- Col4a2: ISO from ClinVar PMID:22209247
- Col4a5: ISO from ClinVar PMID:10094548
- Col5a2: ISO from ClinVar PMID:25741868
- Col6a1: ISO from ClinVar PMID:25741868
- Col6a2: ISO from ClinVar PMID:12840783
- Col6a5 (collagen, type VI, alpha 5): sexual dimorphism, ISO PMID:32193401
- Col9a2: ISO from ClinVar PMID:17576681
- Col9a3: ISO from ClinVar PMID:25741868
- Comt (catechol-O-methyltransferase): ISO from ClinVar | susceptibility, ISO PMID:27644662
- Coq8b: ISO from ClinVar PMID:25741868
- Cox10: ISO from ClinVar PMID:22592081
- Cpt1a: ISO from ClinVar PMID:28492532
- Cpt2: ISO from ClinVar PMID:10090476
- Cryba4: ISO from ClinVar PMID:28492532
- Cryz: ISO from ClinVar PMID:25741868
- Csde1: ISO from ClinVar PMID:28492532
- Csf1r: exacerbates, ISO PMID:29323162 | susceptibility, ISO PMID:25144241
- Csmd3: ISO from ClinVar PMID:25741868
- Ctnnb1: treatment, ISO PMID:32051824
- Cubn: ISO from ClinVar PMID:22277662
- Cyc1: ISO from ClinVar PMID:25741868
- Cyp1a1: ISO PMID:16696009
- Cyp24a1: ISO from ClinVar; ISO PMID:16180015; ISO from ClinVar PMID:25741868 | sexual dimorphism, ISO PMID:31264381
- Cyp2a5: ISO from ClinVar; ISO from OMIM
- Dab2ip (disabled 2 interacting protein): sexual dimorphism, ISO PMID:22046421
- Dagla: ISO from ClinVar; ISO PMID:25592173
- Dctn1: ISO from ClinVar PMID:19506225
- Depdc5 (DEP domain containing 5): ISO from ClinVar PMID:25741868
- Dgat1: ISO from ClinVar PMID:25741868
- Dguok (deoxyguanosine kinase): ISO from ClinVar PMID:17073823
- Dhfr: ISO from ClinVar PMID:28492532
- Dhodh: ISO from ClinVar PMID:25741868
- Diaph3: ISO from ClinVar PMID:28492532
- Dicer1 (dicer 1, ribonuclease type III): ISO from ClinVar PMID:25741868 | exacerbates, IMP PMID:19903759
- Dis3: ISO from ClinVar PMID:25741868
- Dmd (dystrophin, muscular dystrophy): ISO from ClinVar PMID:18583217
- Dmgdh: ISO from ClinVar PMID:25741868
- Dmxl2: ISO from ClinVar PMID:25741868
- Dnah1: ISO from ClinVar PMID:25741868
- Dnah11: ISO from ClinVar PMID:24033266
- Dnah5: ISO from ClinVar PMID:24033266
- Dnah8: ISO from ClinVar PMID:25741868
- Dnai7: ameliorates, IMP PMID:14583591
- Dnajb11: ISO from ClinVar PMID:25741868
- Dnajc6: ISO from ClinVar PMID:25741868
- Dnmt1: ISO from ClinVar | disease progression, ISO PMID:21496867; ISO PMID:24548441
- Dnmt3a: disease progression, ISO PMID:24548441
- Dnmt3b: ISO from ClinVar | disease progression, ISO PMID:24548441
- Dock8: ISO from ClinVar PMID:17576681
- Dpyd: ISO from ClinVar PMID:10071185
- Drc4: ISO from ClinVar PMID:28492532
- Drd2: ISO from ClinVar PMID:25741868
- Dsg2: ISO from ClinVar PMID:24033266
- Duox2: ISO from ClinVar PMID:17576681
- Dvl3: ISO PMID:29193083
- Dync1h1: ISO from ClinVar PMID:25741868
- Dync2i2: ISO from ClinVar PMID:28492532
- Dync2li1: ISO from ClinVar PMID:25741868
- Dysf: ISO from ClinVar PMID:25741868
- Egfr: ISO from ClinVar PMID:1111234672; ISO from ClinVar PMID:15118073 | susceptibility, ISO from OMIM
- Egln3: ISO from ClinVar PMID:25741868
- Eif2ak4: ISO from ClinVar PMID:28492532
- Eif2b3: ISO from ClinVar PMID:25741868
- Eln: ISO from ClinVar PMID:17576681
- Eogt: ISO from ClinVar PMID:25741868
- Ep300 (E1A binding protein p300): ISO from ClinVar PMID:15706485
- Erbb2: ISO from OMIM; ISO from ClinVar PMID:25741868
- Ercc5 (excision repair cross-complementing rodent repair deficiency, complementation group 5): susceptibility, ISO PMID:10910954
- Ercc6: ISO from OMIM; ISO from ClinVar PMID:10196384; ISO from ClinVar PMID:10447254; 1 more | disease progression, ISO PMID:17855454 | susceptibility, ISO PMID:10910954; ISO PMID:17854076
- Esco2: severity, ISO PMID:33573689
- Exo1: ISO from ClinVar PMID:28492532
- Ext1: ISO from ClinVar PMID:25741868
- Ezh2: ISO from ClinVar | susceptibility, ISO PMID:19901851
- Fanca: ISO from ClinVar; ISO from ClinVar PMID:15643609
- Fasl: ISO from OMIM; ISO from ClinVar PMID:15937082; ISO from ClinVar PMID:17605793
- Fasn (fatty acid synthase): ISO from ClinVar PMID:25741868
- Fat1: ISO from ClinVar PMID:25741868
- Fat2: ISO from ClinVar PMID:28492532
- Fdxr: ISO from ClinVar PMID:25741868
- Fgf9 (fibroblast growth factor 9): IAGP from MouseDO
- Fkbp10: ISO from ClinVar PMID:25741868
- Foxa1: disease progression, ISO PMID:31221478
- Foxm1: IAGP from MouseDO
- Fras1: ISO from ClinVar PMID:25741868
- Frem1: ISO from ClinVar PMID:25736269
- Fus (fused in sarcoma): ISO from ClinVar PMID:28492532
- Fut7: ISO PMID:29228607
- Ganab: ISO from ClinVar PMID:25741868
- Gata1: ISO PMID:28814673
- Gc: disease progression, ISO PMID:22556021
- Gck: ISO from ClinVar PMID:27269892
- Gnb4: ISO from ClinVar PMID:25741868
- Gpc3: ISO from ClinVar PMID:25741868
- Gpd1: ISO from ClinVar PMID:28492532
- Gpt2: ISO from ClinVar PMID:25741868
- Gpx1: ISO PMID:16615267 | exacerbates, ISO PMID:32850411 | susceptibility, ISO PMID:11103801; ISO PMID:15192016; ISO PMID:23516596
- Gpx3: treatment, ISO PMID:26767034; ISO PMID:33255360
- Grhl2: ISO from ClinVar PMID:24033266
- Gstm1: resistance, ISO PMID:19428374
- Gstt1: susceptibility, ISO PMID:20542754
- Gucy2c: ISO from ClinVar PMID:25741868
- Hace1: ISO from ClinVar PMID:25741868
- Hal: ISO from ClinVar PMID:28492532
- Hbb-b1 (hemoglobin, beta adult major chain): IEP PMID:40496615 | disease progression, ISO PMID:40496615 | treatment, ISO PMID:38679728
- Hibch (3-hydroxyisobutyryl-Coenzyme A hydrolase): ISO from ClinVar PMID:25741868
- Hip1: ISO from ClinVar PMID:25741868
- Hivep1: ISO from ClinVar PMID:28492532
- Hk1: ISO from ClinVar PMID:25741868
- Hnrnpl: ISO from ClinVar | severity, ISO PMID:20972334
- Homer2: ISO from ClinVar PMID:25741868
- Hp: ISO PMID:19794824
- Hps1: ISO from ClinVar PMID:25741868
- Hps5: ISO from ClinVar PMID:25741868
- Hs3st2: ISO PMID:12527896
- Hsd17b4: ISO from ClinVar PMID:25741868
- Hspg2: ISO from ClinVar PMID:25741868
- Htra1: ISO from ClinVar PMID:25741868
- Hyal2: ISO from ClinVar PMID:25741868
- Idh2: ISO PMID:30128035
- Ifih1: ISO from ClinVar PMID:25741868
- Ift81: ISO from ClinVar PMID:25741868
- Igsf10: ISO from ClinVar PMID:25741868
- Il12rb1: ISO from ClinVar PMID:28492532
- Il1r2: susceptibility, ISO PMID:30895747
- Il1rn: ISO from ClinVar PMID:25741868
- Il23r: ISO from ClinVar PMID:28492532
- Inf2: ISO from ClinVar PMID:23515051
- Invs: ISO from ClinVar PMID:25741868
- Ireb2: ISO PMID:20405006 | susceptibility, ISO PMID:26310313; ISO PMID:28453699
- Irf1: ISO from OMIM
- Irs4: treatment, ISO PMID:33894221
- Itga3: ISO from ClinVar PMID:25741868
- Itga4: ISO from ClinVar PMID:25741868
- Itpr1: ISO from ClinVar PMID:25741868
- Jag2: ISO from ClinVar PMID:25741868
- Jak3: ISO from ClinVar PMID:25741868
- Jph2: ISO from ClinVar PMID:24033266
- Kat6a: ISO from ClinVar PMID:28492532
- Kcnd3: ISO from ClinVar PMID:11310586
- Kdm4a: ISO from ClinVar; ISO PMID:23168260
- Kdm4b: ISO from ClinVar; ISO PMID:21930796
- Kdm6a: ISO from ClinVar | exacerbates, IMP PMID:29632194
- Kif1c: ISO from ClinVar PMID:25741868
- Kif26b: ISO from ClinVar PMID:25741868
- Kit: ISO from ClinVar PMID:25741868
- Kmt2d: ISO from ClinVar PMID:25741868
- Knl1: ISO from ClinVar PMID:25741868
- Kras (Kras proto-oncogene, GTPase): IAGP from MouseDO; ISO from OMIM; ISO from ClinVar PMID:11668624; 2 more
- Lama1: ISO from ClinVar PMID:16199547
- Lama2: ISO from ClinVar PMID:12552556
- Lama4: ISO from ClinVar PMID:17576681
- Lama5: ISO from ClinVar PMID:18594871; ISO from ClinVar PMID:25741868
- Lamb2: ISO from ClinVar PMID:20556798
- Large1 (LARGE xylosyl- and glucuronyltransferase 1): ISO from ClinVar PMID:25741868
- Lck: ISO from ClinVar PMID:25741868
- Lhx8: ISO from ClinVar PMID:25741868
- Lig1: ISO from ClinVar PMID:24033266
- Lman1: ISO from ClinVar PMID:25741868
- Lncppara: susceptibility, ISO PMID:26199339
- Lpl: ISO from ClinVar PMID:25741868
- Lrp10: ISO from ClinVar PMID:25741868
- Lrp1b: ISO from ClinVar | severity, ISO PMID:33219256
- Lrp2: ISO from ClinVar PMID:25741868
- Lrp5 (low density lipoprotein receptor-related protein 5): ISO from ClinVar PMID:15024691
- Lztr1: ISO from ClinVar PMID:16199547
- Map2k4: ISO from ClinVar | ameliorates, ISO PMID:20554746
- Map3k6: ISO from ClinVar PMID:25741868
- Map3k8: ISO from OMIM; ISO from ClinVar PMID:25741868 | exacerbates, IMP PMID:26300007
- Mat2a: treatment, ISO PMID:34258296
- Mbd1: ISO from ClinVar | susceptibility, ISO PMID:16284366; ISO PMID:18668384
- Mbd4 (methyl-CpG binding domain protein 4): susceptibility, ISO PMID:18495292
- Mbl2: susceptibility, ISO PMID:19959685
- Mcl1: ISO PMID:21887682; ISO PMID:28776569 | ameliorates, ISO PMID:31662324
- Mef2d: treatment, ISO PMID:25472877
- Megf8 (multiple EGF-like-domains 8): ISO from ClinVar PMID:28492532
- Mfap5: ISO from ClinVar PMID:25741868
- Mfn2: ISO from ClinVar PMID:16043786
- Mir122 (microRNA 122): treatment, ISO PMID:25472877
- Mir127: HEP PMID:20237410
- Mir136: HEP PMID:20237410 | ameliorates, ISO PMID:34258296
- Mir152 (microRNA 152): ISO PMID:26958084
- Mir193a: ISO PMID:27669434 | ameliorates, ISO PMID:27821145; ISO PMID:29183007 | treatment, IEP PMID:35289739
- Mir196a-2: ISO PMID:39888730
- Mir205: HEP PMID:20237410
- Mir21a: HEP PMID:20237410; ISO PMID:22638884 | ameliorates, IEP PMID:22618808
- Mir222: ameliorates, ISO PMID:26909602
- Mir31: HEP PMID:20237410 | disease progression, ISO PMID:25765717
- Mir337: ISO PMID:20237410
- Mir376a: HEP PMID:20237410
- Mir379: HEP PMID:20237410
- Mir410: HEP PMID:20237410
- Mir431: HEP PMID:20237410
- Mir98: treatment, IEP PMID:35289739
- Mki67: ameliorates, ISO PMID:29183007
- Mlh1: ISO from ClinVar; ISO PMID:21093954 | susceptibility, ISO PMID:25252909
- Mmaa: ISO from ClinVar PMID:25741868
- Mmp13 (matrix metallopeptidase 13): ISO from ClinVar PMID:16199547
- Mmp19: ISO from ClinVar PMID:25741868
- Mmp1a: ISO PMID:15718477; ISO PMID:19963114 | susceptibility, ISO PMID:11691799
- Mmp1b: ISO PMID:15718477; ISO PMID:19963114 | susceptibility, ISO PMID:11691799
- Mmp3: ISO from ClinVar; ISO PMID:20216542
- Mocs1: ISO from ClinVar PMID:28492532
- Morc2a: ISO from ClinVar PMID:25741868
- Mpo: ISO PMID:15718477
- Mpzl2: ISO from ClinVar PMID:25741868
- Mpzl3: ISO PMID:29193083
- Mrpl3: ISO from ClinVar PMID:25741868
- Msh2: ISO from ClinVar | susceptibility, ISO PMID:25252909
- Msh3: ISO from ClinVar PMID:28492532
- Msh6: ISO from ClinVar PMID:25741868
- Mtr: ISO from ClinVar PMID:28492532
- Mvd: ISO from ClinVar PMID:25741868
- Myc: treatment, ISO PMID:32051824
- Myd88: exacerbates, ISO PMID:22938463
- Myh11: ISO from ClinVar PMID:25741868
- Myh14: ISO from ClinVar PMID:24033266
- Myh3: ISO from ClinVar PMID:25741868
- Myh9: ISO from ClinVar PMID:25741868
- Mylk: ISO from ClinVar PMID:25741868
- Myo15a: ISO from ClinVar PMID:28492532
- Myo16: ISO from ClinVar PMID:25741868
- Myo7a: ISO from ClinVar PMID:24033266
- Myoz2: ISO from ClinVar PMID:25741868
- Nat2: susceptibility, ISO PMID:19558213
- Nbea: ISO from ClinVar PMID:25741868
- Ncoa6: ISO PMID:10567404
- Ndrg1: ISO from ClinVar PMID:25741868
- Ndufa9: ISO from ClinVar PMID:28492532
- Ndufs2: ISO from ClinVar PMID:17576681
- Ndufv1: ISO from ClinVar PMID:28492532
- Ndufv3: ISO from ClinVar PMID:24033266
- Nebl: ISO from ClinVar PMID:28492532
- Nek9: ISO from ClinVar PMID:16199547
- Nf1: ISO from ClinVar PMID:10712197
- Nfkb1: ISO from ClinVar | disease progression, ISO PMID:26300007 | exacerbates, IMP PMID:26300007
- Nfkb2: ISO from ClinVar PMID:24033266
- Nfkbia: susceptibility, ISO PMID:26870106
- Nipbl: ISO from ClinVar; ISO from ClinVar PMID:25741868
- Nod2: ISO from ClinVar PMID:11875755 | susceptibility, ISO PMID:16267612
- Nos2: ISO PMID:24408018
- Nphp1: ISO from ClinVar PMID:25741868
- Nprl3: ISO from ClinVar PMID:25741868
- Nr3c2: ISO from ClinVar PMID:25741868
- Nsun2: ISO from ClinVar; ISO from ClinVar PMID:25741868
- Nup155: ISO from ClinVar PMID:25741868
- Nus1: ISO from ClinVar PMID:28492532
- Ogdh: ISO from ClinVar PMID:28492532
- Otof: ISO from ClinVar PMID:24033266
- Otog (otogelin): ISO from ClinVar PMID:25741868
- Otx1: ISO from ClinVar PMID:28492532
- P2rx2: ISO from ClinVar PMID:24033266
- P3h1: ISO from ClinVar PMID:25741868
- P3h2: ISO from ClinVar PMID:28492532
- Pacs1: ISO from ClinVar PMID:25741868
- Pacs2: ISO from ClinVar PMID:25741868
- Palb2: ISO from ClinVar PMID:17200668
- Pank2: ISO from ClinVar PMID:25741868
- Pccb: ISO from ClinVar PMID:25741868
- Pdgfrb: ISO from ClinVar PMID:25741868
- Pex6: ISO from ClinVar PMID:25741868
- Pgap1: ISO from ClinVar PMID:24784135
- Phgdh: ISO from ClinVar PMID:25741868
- Phka2: ISO from ClinVar PMID:17689125
- Phkg2: ISO from ClinVar PMID:28492532
- Phyh: ISO from ClinVar PMID:17576681
- Pigg: ISO from ClinVar PMID:25741868
- Pik3ca: ISO from OMIM; ISO from ClinVar PMID:17376864; ISO from ClinVar PMID:19366826
- Pkd1: ISO from ClinVar PMID:25741868
- Pkhd1: ISO from ClinVar PMID:25741868
- Plcg1: ISO from ClinVar | exacerbates, IMP PMID:33077911
- Plcg2: ISO from ClinVar PMID:28492532
- Plec: ISO from ClinVar; ISO from ClinVar PMID:18414213
- Pml: ISO from ClinVar | ameliorates, IMP PMID:25486572
- Pms2: ISO from ClinVar PMID:23709753
- Pnpla8: ISO from ClinVar PMID:25741868
- Pole: ISO from ClinVar PMID:25741868 | severity, ISO PMID:17855454
- Polr3a: ISO from ClinVar PMID:25741868
- Pomt1: ISO from ClinVar PMID:18414213
- Pot1a: ISO from ClinVar; ISO PMID:19285750; ISO PMID:27459707; 1 more
- Ppib: ISO from ClinVar PMID:25741868
- Ppp2r1b: ISO from ClinVar; ISO from OMIM
- Prdm1: disease progression, ISO PMID:28378641
- Prepl: ISO from ClinVar PMID:25741868
- Prkar1a: ISO from ClinVar PMID:25741868
- Prkn: ISO from OMIM; ISO from ClinVar PMID:10072423
- Pstpip1: ISO from ClinVar PMID:28492532
- Ptch1: ISO from ClinVar PMID:28492532
- Ptgs2: ISO PMID:21303331
- Pts: ISO from ClinVar PMID:28492532
- Pycr1: ISO from ClinVar PMID:19576563
- Pyroxd1: ISO from ClinVar PMID:25741868
- Rac1: ISO from ClinVar | treatment, ISO PMID:27299748
- Rad52: ISO from ClinVar | susceptibility, ISO PMID:18449888; ISO PMID:22382497
- Rapsn: ISO from ClinVar PMID:25741868
- Rb1: ISO from ClinVar PMID:25741868
- Rbfox1: ISO from ClinVar PMID:25741868
- Rbm10 (RNA binding motif protein 10): ISO from ClinVar | onset, ISO PMID:33219256
- Recql: ISO PMID:18422747
- Recql4: ISO from ClinVar PMID:17576681
- Reln: ISO from ClinVar PMID:25741868
- Rgs6: ISO from ClinVar PMID:25741868
- Rictor: ISO from ClinVar; ISO PMID:26370156
- Rigi: ISO from ClinVar PMID:25741868
- Rnaseh1: ISO from ClinVar PMID:25741868
- Rnaset2a: ISO from ClinVar; ISO PMID:29193083
- Robo1: IAGP from MouseDO; ISO from ClinVar
- Rpgrip1l: ISO from ClinVar PMID:18414213
- Rpl26: ISO from ClinVar PMID:25741868
- Rtel1: ameliorates, ISO PMID:27765928 | susceptibility, ISO PMID:27765928
- Rubcn: ISO from ClinVar PMID:25741868
- Runx1: ISO from ClinVar PMID:25741868
- Ryr2: ISO from ClinVar PMID:24033266
- Sacs: ISO from ClinVar PMID:19779133
- Samd11: ISO from ClinVar PMID:25741868
- Scarb1: ISO from ClinVar PMID:25741868
- Scn1a: ISO from ClinVar PMID:14738421
- Scn4a (sodium channel, voltage-gated, type IV, alpha): ISO from ClinVar PMID:25741868
- Sec24d: ISO from ClinVar PMID:25741868
- Septin9: ISO from ClinVar PMID:25741868
- Serac1: ISO from ClinVar PMID:25741868
- Serpinh1: ISO from ClinVar PMID:25741868
- Serpini1: ISO from ClinVar PMID:25741868
- Setdb1: ISO from ClinVar | severity, ISO PMID:23770855
- Sftpb: ISO from ClinVar; ISO PMID:24248694 | disease progression, ISO PMID:28743125
- Shox2: ISO PMID:25331797
- Slc17a5: ISO from ClinVar PMID:25741868
- Slc19a1: ISO from ClinVar PMID:15457444
- Slc19a2: ISO from ClinVar PMID:10391221
- Slc25a22: ISO from ClinVar PMID:25741868
- Slc25a46: ISO from ClinVar PMID:25741868
- Slc26a3: ISO from ClinVar PMID:28492532
- Slc35a2: ISO from ClinVar PMID:25741868
- Slc39a13: ISO from ClinVar PMID:28492532
- Slc67a1: ISO from ClinVar; ISO from OMIM
- Slco1b2: ISO PMID:25625007
- Smad3: ISO from ClinVar PMID:21515830
- Smad4: ISO from ClinVar PMID:21515830

Identifier: DOID:1324
Synonyms: cancer of lung; cancer of the lung; lung cancers; MAP3K8-RELATED CONDITION; PPP2R1B-RELATED CONDITION; pulmonary cancer
Parent terms: is a respiratory system cancer; is a Lung Neoplasms
Child terms with annotated genes: bronchus cancer (2288); lung carcinoma (2297); pulmonary blastoma (5); adenosquamous lung carcinoma (1); pulmonary neuroendocrine tumor (2); lung metastasis (33)
